cellular response to unfolded protein (GO:0034620)
Saccharomyces cerevisiae, YeastEnrichr library GO Biological Process 2018

Set type: genes annotated to a Gene Ontology biological process

Genes (12):
SSA1, SSB1, SSQ1, ECM10, SSA4, SSZ1, SSC1, KAR2, SSA3, SSB2, SSA2, LHS1
